Organism: Drosophila melanogaster
Source: Gene Ontology annotations
Aspect: molecular function
Evidence codes: IBA biological aspect of ancestor; IDA direct assay; IEA electronic annotation; ISS sequence or structural similarity; NAS non-traceable author statement

Genes annotated directly (18):
- CG10584 (uncharacterized protein): enables, ISS
- CG2614 (uncharacterized protein): enables, ISS; IBA; IEA
- CG3337 (uncharacterized protein): enables, IEA; ISS; IBA
- CG7889 (uncharacterized protein): enables, ISS; IBA
- CG9154 (uncharacterized protein): enables, IEA; IBA
- CG9643 (uncharacterized protein): enables, IBA; IEA
- E(z) (Enhancer of zeste): enables, IDA (has input Jarid2) PMID:25620564; IEA
- Setd3 (SET domain containing 3): enables, IBA
- Smyd3 (SET and MYND domain containing, class 3): enables, ISS; IBA
- SmydA-1 (SET and MYND domain containing, arthropod-specific, member 1): enables, NAS PMID:28444351
- SmydA-2 (SET and MYND domain containing, arthropod-specific, member 2): enables, NAS PMID:28444351
- SmydA-3 (SET and MYND domain containing, arthropod-specific, member 3): enables, NAS PMID:28444351
- SmydA-4 (SET and MYND domain containing, arthropod-specific, member 4): enables, NAS PMID:28444351
- SmydA-5 (SET and MYND domain containing, arthropod-specific, member 5): enables, NAS PMID:28444351
- SmydA-6 (SET and MYND domain containing, arthropod-specific, member 6): enables, NAS PMID:28444351
- SmydA-7 (SET and MYND domain containing, arthropod-specific, member 7): enables, NAS PMID:28444351
- SmydA-8 (SET and MYND domain containing, arthropod-specific, member 8): enables, NAS PMID:28444351
- SmydA-9 (SET and MYND domain containing, arthropod-specific, member 9): enables, NAS PMID:28444351; ISS

Genes annotated directly: enables, IEA (4):
- CG33230 (uncharacterized protein)
- NSD (Nuclear receptor binding SET domain protein)
- G9a (G9a)
- Set2 (SET domain containing 2)

Further genes annotated to more specific terms (19):
ash1 CG10947 CG4565 egg gpp ham HemK2 Hmt4-20 Lpt Set1 Set8 Smyd4-1 Smyd4-2 Smyd4-3 Smyd4-4 Smyd5 Su(var)3-9 trr trx

GO term: protein-lysine N-methyltransferase activity
Catalysis of the transfer of a methyl group from S-adenosyl-L-methionine to the epsilon-amino group of a lysine residue in a protein substrate.
Identifier: GO:0016279
Synonyms: protein (lysine) methyltransferase activity; protein lysine methylase activity
Parent terms: is a protein methyltransferase activity; is a lysine N-methyltransferase activity
Child terms with annotated genes: calmodulin-lysine N-methyltransferase activity (1); histone H3K79 methyltransferase activity (1); histone H4K20 methyltransferase activity (4); histone H3K4 methyltransferase activity (11); histone H3K9 methyltransferase activity (6); histone H3K36 methyltransferase activity (5); histone H3K27 methyltransferase activity (2); histone H4K12 methyltransferase activity (1)
